Organism: Homo sapiens
Source: DisGeNET, all sources
Class: Disease or Syndrome

Score 0.3 or more (9):
- CAT (catalase)
- GPX1 (glutathione peroxidase 1)
- GSR (glutathione-disulfide reductase)
- SOD1 (superoxide dismutase 1)
- TSHR (thyroid stimulating hormone receptor)
- PON1 (paraoxonase 1)
- AQP1 (aquaporin 1 (Colton blood group))
- SOD2 (superoxide dismutase 2)
- CARTPT (CART prepropeptide)

Score 0.1 to 0.3 (75):
SERPINA7, NR1D1, UCP3, PPARGC1A, ANXA1, ANXA2, ANXA5, APOA1, APOA2, APOC3, BDH1, CP, CTSL, HMOX1, IGF1R, IL10, MCM7, MTHFR, PCSK1, SLC9A1, SLC34A1, STK11, VIM, ADIPOQ, CAB39,
UGT1A1, AKT1, THRB, GNAS, HLA-DRB1, FOXP3, KCNJ18, SLC25A4, ARVCF, CACNA1S, COMT, GP1BB, MT-CO1, MT-CO2, MT-CO3, MT-ND1, MT-ND4, MT-ND5, MT-ND6, MT-TF, MT-TH, MT-TL1, MT-TQ, MT-TS1, MT-TS2,
MT-TW, PIK3CA, POLG, PTEN, RREB1, TBX1, TPO, HIRA, UFD1, PDE8B, SEC24C, PDE10A, POLR3A, POLG2, RRM2B, MSTO1, BTNL2, TWNK, PRDM11, TMEM71, FAM227B, JMJD1C, LINC00511, MICOS10, PTCSC2

Score below 0.1, mostly text-mined (194):
SLC16A2, HT, TG, IGF1, SHBG, DIO2, GH1, REN, VDR, AGT, AGTR1, AHSG, AZGP1, BCL2, BGLAP, CD40, COX8A, CS, CST3, CTLA4, DIO1, EDN1, F3, FN1, GDF1,
IL4, IL6, IL13, LEP, NOS3, PRL, PTH, MOK, RNH1, SLC5A5, SST, TH, UCP2, VWF, PAX8, CLOCK, PPP1R13L, PTPN22, SOST, SHC3, ACP3, ACTB, ADA, ADCY1, ADRB2,
AGTR2, ALB, ANGPT1, APOB, APOD, APP, BMAL1, ATP2A2, BAAT, HCN2, BRCA1, C6, CA1, CALCA, SERPINA6, CBS, CD34, CD40LG, CETP, CGA, CGB3, CPB2, CTH, CYP7A1, ACE,
DIO3, DMD, DMP1, DNMT1, EGFR, EGR1, ELANE, EPHA3, F2, FCGRT, FLNB, XRCC6, GABPA, GCG, GIP, GJA1, GLP1R, GPX4, GSK3B, HIF1A, HLA-A, HLA-C, HLA-DPB1, HLA-DQA1, HOXD13,
HSPA4, HTC2, IFNG, IGFBP1, IGFBP3, IL2, IL2RA, CXCL8, IL12B, ISG20, KNG1, KRT19, LDLR, LHB, LIPE, LPA, MBL2, MEN1, MPST, MYD88, NFE2L2, NPY, NT5E, SERPINE1, PC,
PDCD1, PDE3B, ENPP2, SLC26A4, ABCB1, PITX2, PPARA, PPARG, PRKAA1, PRKAA2, PRKAB1, RELA, RPS19, SLC2A1, SLC2A3, SLC2A4, STAT4, STAT5A, STAT5B, STAT6, SYT1, TGFB1, THRA, TM7SF2, TNF,
TRH, TSHB, TTN, UCP1, TRPV1, FGF23, RNASET2, ATG5, GDF15, RAPGEF5, NAMPT, ATP6AP2, CPQ, TXNRD2, DKK1, SMG1, LMOD1, FGF21, MAT2B, SETD2, CD274, ICOS, CMAS, COQ9, RNF213,
BACH2, GORASP1, WNK1, EHMT1, GPR174, CGB5, CGB8, TXNRD3, PPARGC1B, NRG4, MAGI3, COPD, LINC01193, BCAR4, MIR206, POTEF, ZGLP1, PGR-AS1, LOC102724560

Disease: Hyperthyroidism
UMLS: C0020550
